Organism: Homo sapiens
Source: Enrichr library Rare Diseases GeneRIF Gene Lists
Set type: genes associated with a disease
Resource: https://www.ncbi.nlm.nih.gov/gene/about-generif

Genes (16):
ADORA2A, APP, APRT, DRD5, HPRT1, HTR1A, MIR181A1, NKPD1, PDE10A, PRPS1, PRTFDC1, PSEN1, RAPGEF3, RAPGEF4, TH, TRB

Gene list: Hypoxanthine guanine phosphoribosyltransferase deficiency
